Regulator (lncRNA or gene): TEX41 (testis expressed 41)
Species: Homo sapiens
Database: LncTarD

Positively regulated targets (1):
- C1QB (complement C1q B chain): Melanoma, ceRNA(miR-103a-3p), cell proliferation(+);cell migration(+);cell invasion(+);apoptosis process(-); PMID 34915882
